# actin filament reorganization (GO:0090527)

Organism: Danio rerio
Source: FishEnrichr library GO Biological Process GeneRIF Predicted zscore
Set type: genes predicted for the term from their co-expression with genes already linked to it

Genes (113):
- abcc6a (ATP binding cassette subfamily C member 6a)
- acvrl1 (activin A receptor like type 1)
- adgra2 (adhesion G protein-coupled receptor A2)
- adgrg6 (adhesion G protein-coupled receptor G6)
- ahctf1 (AT-hook containing transcription factor 1)
- ajuba (ajuba LIM protein)
- and1 (actinodin1)
- anln (anillin, actin binding protein)
- aqp3a (aquaporin 3a)
- bmb (brambleberry)
- brca2 (BRCA2 DNA repair associated)
- buc (bucky ball)
- ca15b (carbonic anhydrase 15b)
- caprin2 (caprin family member 2)
- cav1 (caveolin 1)
- cavin1b (caveolae associated protein 1b)
- ccdc80 (coiled-coil domain containing 80)
- ccnb1 (cyclin B1)
- ccnb2 (cyclin B2)
- cd2ap (CD2 associated protein)
- cdh1 (cadherin 1, type 1, E-cadherin (epithelial))
- cdon (cell adhesion associated, oncogene regulated)
- cfl1l (cofilin 1 (non-muscle), like)
- cnp (2',3'-cyclic nucleotide 3' phosphodiesterase)
- col12a1a (collagen, type XII, alpha 1a)
- col12a1b (collagen, type XII, alpha 1b)
- col1a1a (collagen, type I, alpha 1a)
- col1a1b (collagen, type I, alpha 1b)
- creb3l2 (cAMP responsive element binding protein 3 like 2)
- csnk1da (casein kinase 1, delta a)
- ctnna1 (catenin alpha 1)
- ctsba (cathepsin Ba)
- ctsk (cathepsin K)
- cyp26b1 (cytochrome P450 family 26 subfamily B member 1)
- dlx3b (distal-less homeobox 3b)
- dnmt1 (DNA methyltransferase 1)
- dpt (dermatopontin)
- ednraa (endothelin receptor type Aa)
- ehd1b (EH domain containing 1b)
- enpp2 (ectonucleotide pyrophosphatase/phosphodiesterase 2)
- epcam (epithelial cell adhesion molecule)
- fgfr1a (fibroblast growth factor receptor 1a)
- fn1a (fibronectin 1a)
- fn1b (fibronectin 1b)
- foxc1a (forkhead box C1a)
- foxc1b (forkhead box C1b)
- gna12a (G protein subunit alpha 12a)
- hapln1a (hyaluronan and proteoglycan link protein 1a)
- igfbp3 (insulin like growth factor binding protein 3)
- il6st (interleukin 6 cytokine family signal transduce)
- ippk (inositol-pentakisphosphate 2-kinase)
- ism1 (isthmin 1)
- itga5 (integrin subunit alpha 5)
- itga8 (integrin subunit alpha 8)
- itgb1a (integrin subunit beta 1a)
- itpr3 (inositol 1,4,5-trisphosphate receptor, type 3)
- jag1b (jagged canonical Notch ligand 1b)
- jmjd6 (jumonji domain containing 6, arginine demethylase and lysine hydroxylase)
- jupa (junction plakoglobin a)
- kif11 (kinesin family member 11)
- kitlga (kit ligand a)
- klf6a (KLF transcription factor 6a)
- llgl1 (LLGL scribble cell polarity complex component 1)
- lmo7b (LIM domain 7b)
- lmx1ba (LIM homeobox transcription factor 1, beta a)
- lnx2b (ligand of numb-protein X 2b)
- loxl3b (lysyl oxidase like 3b)
- ltbp3 (latent transforming growth factor beta binding protein 3)
- lum (lumican)
- mdka (midkine a)
- micall2a (mical-like 2a)
- micall2b (mical-like 2b)
- mmp11b (matrix metallopeptidase 11b)
- mmp14a (matrix metallopeptidase 14a (membrane-inserted))
- mmp15a (matrix metallopeptidase 15a)
- mmp2 (matrix metallopeptidase 2)
- myh9a (myosin, heavy chain 9a, non-muscle)
- mylipa (myosin regulatory light chain interacting protein a)
- myo1cb (myosin Ic, paralog b)
- ncapd2 (non-SMC condensin I complex, subunit D2)
- pak4 (p21 protein (Cdc42/Rac)-activated kinase 4)
- pard6gb (par-6 family cell polarity regulator gamma b)
- pdgfra (platelet-derived growth factor receptor, alpha polypeptide)
- pdgfrb (platelet-derived growth factor receptor, beta polypeptide)
- piezo1 (piezo type mechanosensitive ion channel component 1 (Er blood group))
- pkz (protein kinase containing Z-DNA binding domains)
- plk1 (polo-like kinase 1 (Drosophila))
- plxnb2a.1 (plexin b2a, tandem duplicate 1)
- prdm5 (PR domain containing 5)
- rbpja (recombination signal binding protein for immunoglobulin kappa J region a)
- rnf213a (ring finger protein 213a)
- rock2a (rho-associated, coiled-coil containing protein kinase 2a)
- runx2b (RUNX family transcription factor 2b)
- sass6 (SAS-6 centriolar assembly protein)
- septin9a (septin 9a)
- serpine1 (serpin peptidase inhibitor, clade E (nexin, plasminogen activator inhibitor type 1), member 1)
- slc16a3b (solute carrier family 16 member 3b)
- slc25a25a (solute carrier family 25 member 25a)
- sox19b (SRY-box transcription factor 19b)
- sparc (secreted protein, acidic, cysteine-rich (osteonectin))
- sulf1 (sulfatase 1)
- svep1 (sushi, von Willebrand factor type A, EGF and pentraxin domain containing 1)
- tgfb3 (transforming growth factor, beta 3)
- tjp3 (tight junction protein 3)
- tmprss4a (transmembrane serine protease 4a)
- tnpo2a (transportin 2a)
- top2a (DNA topoisomerase II alpha)
- tp63 (tumor protein p63)
- twist3 (twist3)
- vclb (vinculin b)
- wls (Wnt ligand secretion mediator)
- wnt5a (wingless-type MMTV integration site family, member 5a)
- yap1 (Yes1 associated transcriptional regulator)
